# MP_ABNORMAL_VASCULAR_ENDOTHELIAL_CELL_APOPTOSIS

Organism: Mus musculus
Source: MSigDB 2026.2.Mm, Mammalian Phenotype Ontology

change in the timing or the number of vascular endothelial cells undergoing programmed cell death

Members (5):
Ecscr Efemp2 H2ax Id1 S1pr1

Exact source: MP:0020320
